GO term: glycine-tRNA ligase activity
Species: Nakaseomyces glabratus CBS 138
Database: Gene Ontology annotations
Description: Catalysis of the reaction: ATP + glycine + tRNA(Gly) = AMP + diphosphate + glycyl-tRNA(Gly).
Identifier: GO:0004820
Synonyms: glycyl-tRNA synthetase activity
Parent terms: is a aminoacyl-tRNA ligase activity
Aspect: molecular function
Evidence codes: IEA electronic annotation

Genes annotated directly (1):
- CAGL0G01364g: enables, IEA
